# Cytotoxic T cell, Lymphoid tissue, Breast Cancer

Organism: Mus musculus
Source: CellMarker 2.0
Tissue: Lymphoid tissue
Condition: Breast Cancer

Marker genes (3):
- Cd8a (CD8 subunit alpha): experiment (PMID 33117603)
- Nkg7 (natural killer cell group 7 sequence): experiment (PMID 33117603)
- Prf1 (perforin 1 (pore forming protein)): experiment (PMID 33117603)

Cell Ontology: CL:0000910
Papers: Single-cell analysis reveals immune modulation and metabolic switch in tumor-draining lymph nodes. Oncoimmunology 2020 (PMID 33117603)
